Organism: Homo sapiens
Source: ChEA3 tissue library, colon
Content: genes co-expressed with the factor in samples of this tissue

Co-expressed genes (300):
ULBP3, ZNF473, ZSCAN21, HOMER1, ARL13B, HSF2, RANBP6, ZNF184, EIF2S1, ZNF670, RRN3, ULBP1, MATCAP2, NUP58, FBXO33, CDCA2, RAET1L, SUPV3L1, CBARP, CBX8, CCNT1, RBBP5, ELOVL3, LRRC8E, RLF,
LSG1, CDK7, WDR47, RSL24D1, TAF4B, ZNF597, PPAT, TMEM81, ALKBH1, SIRT1, ZNF878, HSPA4, TYW1B, KATNA1, INTS2, SMU1, PRDX1, ZBTB11, PITHD1, SPATA31H1, CAMSAP1, KLHL15, ZSCAN12P1, RPF2, CCDC138,
ZKSCAN5, SPTY2D1, TMX2P1, ETF1, FANCB, TRIM37, ATP6V1E2, ADNP2, CCDC126, ZNF485, NUFIP1, RAE1, ATP6V1A, PEX12, NKRF, ZNF263, PIP5K1A, CFAP20, FANCM, ILF2, PRPF4, CFAP53, NUP98, ZNF92, ERCC6L,
ALKBH8, SMARCA5, TIPIN, RHEBL1, RPL32P29, ZSCAN32, CCT2, ACTR6, SMG8, DBR1, CCT4, POLR2B, GLO1, OSGIN2, GTF2B, WDCP, YRDC, DDX21, DIS3, METAP2, SLC39A6, NOC3L, SNRNP48, ZNF204P, ZNF286A,
RSL1D1, HAT1, SOCS7, HBS1L, NKIRAS1, CLP1, SKA2, ATP5MF-PTCD1, MFAP3L, POLR1F, THAP9, DUSP14, CCSAP, C4orf46, EPOP, PALS2, INTS13, TMEM38A, GFM2, SNIP1, ALOXE3, RIOK1, SFR1, PSMD12, TUBB2BP1,
PMS2, RTN4R, DNA2, YME1L1, ARHGAP19, CDC25A, CCNB3, H2AC25, ZKSCAN4, ADPRHL1, GNPDA1, TIGD3, AC004381.6, TEX10, CENPQ, AMD1, RGS9BP, SOX8, SDE2, AL022067.1, FAM220A, SUZ12, CCDC121, TMPRSS9, RPAP3,
POLR1B, CTD-3138B18.4, NUP54, UNC5A, GATC, PSMC1, SBNO1, RACGAP1, PLD6, STEEP1, RPL22L1, WDHD1, SAR1A, RPL26, DBF4, DNAJA1, GAS2L3, ZFP1, RP11-849F2.7, POLR2C, TRAPPC6B, YWHAG, WDR75, VRK1, PRX,
ABCE1, CDC14B, GPR19, RPUSD2, DLGAP5, ZC3H15, ANLN, KLHL40, DBIL5P, CFAP45, TMEM38B, FOXD4L1, NIFK, BAIAP2, SRP54, RP11-1035H13.3, DLX2, NCAPG2, ESF1, RINT1, RP11-728K20.1, RPSAP61, ZNF79, RP11-155G14.5, CCNC,
AGTPBP1, RPS7, MEX3D, NUP133, CTR9, TENT4B, SLC25A52, CITED1, FOXD4, KIF14, PINX1, STIP1, H2AZ2, FASTKD5, MASTL, DNAJC6, RBM27, RPL6, ZNF165, PCDHAC1, TMED7-TICAM2, SSB, GUCY2D, WDR53, TRIM23,
TRIT1, PPIL4, HNRNPCP1, ALS2, NOXRED1, TRMT5, MSH4, RPS6KB1, TSNAX-DISC1, SAMD15, RMND1, CSNK2A1, TFAM, MGME1, EZH2, PEX3, GRSF1, TTC41P, NARS2, TRIAP1, FUNDC1, ARC, SRXN1, CDC25C, TWF1P1,
UTP15, ZNF146, HSP90AA6P, RLIG1, IFNWP2, HACD3, CGB8, MAK16, PCGF6, B3GNT4, RFWD3, FKBPL, ZNF143, BTG3, TRMT61B, POLG2, FAM53A, MEX3C, MINAR1, ARID3C, TTK, PACC1, CENPU, ZMYM1, LCA5,
IQUB, ZBTB46, MNAT1, IFITM10, CCT8, ARG2, ARMC1, TRMT10C, NUSAP1, MICU1, JADE3, RRP15, UBE2SP2, EIF3E, GPR75, OBI1, TTC1, ATG16L1, PSMA3, KANSL2, TXNL4B, CFAP43, SLBP, AUNIP, RRP1B

Transcription factor: ZNF77 (zinc finger protein 77)
